# monilethrix 2

Organism: Danio rerio
Source: Alliance of Genome Resources disease annotations
Evidence codes: IEA electronic annotation

A hair disease that is characterized by a 'beaded' appearance of affected hairs on microscopy, caused by elliptical nodes of normal thickness alternating with narrow, dystrophic constrictions and that has material basis in heterozygous mutation in the KRT81 gene on chromosome 12q13.

Associated genes (1):
- zgc:136930 (zgc:136930): implicated via orthology, IEA based on KRT81 (Hsa)

Identifier: DOID:0061152
Synonyms: KRT81-related disorder; MNLIX2
Parent terms: is a monilethrix
